Organism: Saccharomyces cerevisiae S288C
Source: Gene Ontology annotations
Aspect: molecular function
Evidence codes: IDA direct assay; IEA electronic annotation; IMP mutant phenotype

Genes annotated directly (1):
- PKC1 (protein kinase C): enables, IDA (has input SYP1) PMID:26179915; IDA (has input SSA1) PMID:41390490; IMP (has input SSA1) PMID:41390490; IDA PMID:8207005; 1 more

GO term: diacylglycerol-dependent serine/threonine kinase activity
Catalysis of the reaction: ATP + a protein = ADP + a phosphoprotein. This reaction requires diacylglycerol.
Identifier: GO:0004697
Synonyms: diacylglycerol-activated phospholipid-dependent PKC activity; diacylglycerol-activated phospholipid-dependent protein kinase C activity; PKC activity
Parent terms: is a protein serine/threonine kinase activity
